# osteogenesis imperfecta type 4

Organism: Homo sapiens
Source: Alliance of Genome Resources disease annotations
Evidence codes: IAGP association of genotype and phenotype; IEA electronic annotation

An osteogenesis imperfecta that is characterized by bone fragility and normal sclerae and has material basis in dominantly inherited mutations in the COL1A1 gene on chromosome 17q21.33 or the COL1A2 gene on chromosome 7q21.3.

Associated genes (2):
- COL1A1 (collagen type I alpha 1 chain): implicated, IAGP | implicated via orthology, IEA based on Col1a1 (Mmu)
- COL1A2 (collagen type I alpha 2 chain): implicated, IAGP

Identifier: DOID:0110340
Synonyms: OI4; OI, type IV; osteogenesis imperfecta type IV; osteogenesis imperfecta with normal sclera; osteogenesis imperfecta with normal sclerae
Parent terms: is a autosomal dominant disease; is a osteogenesis imperfecta
